esophagus squamous cell carcinoma
Rattus norvegicus, Alliance of Genome Resources disease annotations

An esophageal carcinoma that derives from epithelial squamous cells located in the esophagus.

Identifier: DOID:3748
Synonyms: esophageal squamous cell carcinoma; oesophagus squamous cell carcinoma; SCC of esophagus; SCC of oesophagus; squamous cell carcinoma of esophagus
Parent terms: is a esophageal carcinoma; is a squamous cell carcinoma; is a Aerodigestive Tract Squamous Cell Carcinoma
Evidence codes: IEA electronic annotation; IEP expression pattern; IMP mutant phenotype

Associated genes (106):
- Akt1 (AKT serine/threonine kinase 1): marker via orthology, IEA based on AKT1 (Hsa)
- Atm (ATM serine/threonine kinase): marker via orthology, IEA based on ATM (Hsa)
- Axin1 (axin 1): marker via orthology, IEA based on AXIN1 (Hsa)
- Azgp1 (alpha-2-glycoprotein 1, zinc-binding): marker via orthology, IEA based on AZGP1 (Hsa)
- Azin1 (antizyme inhibitor 1): implicated via orthology, IEA based on AZIN1 (Hsa)
- Bmi1 (BMI1 proto-oncogene, polycomb ring finger): marker via orthology, IEA based on BMI1 (Hsa)
- Bmp6 (bone morphogenetic protein 6): marker via orthology, IEA based on BMP6 (Hsa)
- Brca1 (BRCA1, DNA repair associated): implicated via orthology, IEA based on BRCA1 (Hsa)
- Brca2 (BRCA2, DNA repair associated): implicated via orthology, IEA based on BRCA2 (Hsa)
- Bst2 (bone marrow stromal cell antigen 2): marker via orthology, IEA based on BST2 (Hsa)
- Ca12 (carbonic anhydrase 12): marker via orthology, IEA based on CA12 (Hsa)
- Calr (calreticulin): implicated via orthology, IEA based on CALR (Hsa)
- Casp8 (caspase 8): marker via orthology, IEA based on CASP8 (Hsa)
- Cbx8 (chromobox 8): marker via orthology, IEA based on CBX8 (Hsa)
- Cdkn2b (cyclin-dependent kinase inhibitor 2B): implicated via orthology, IEA based on CDKN2B (Hsa)
- Chrna5 (cholinergic receptor nicotinic alpha 5 subunit): implicated via orthology, IEA based on CHRNA5 (Hsa) | marker via orthology, IEA based on CHRNA5 (Hsa)
- Chrna7 (cholinergic receptor nicotinic alpha 7 subunit): marker via orthology, IEA based on CHRNA7 (Hsa) | implicated via orthology, IEA based on CHRNA7 (Hsa)
- Chrnb4 (cholinergic receptor nicotinic beta 4 subunit): marker via orthology, IEA based on CHRNB4 (Hsa)
- Clptm1l (CLPTM1-like): implicated via orthology, IEA based on CLPTM1L (Hsa) | marker via orthology, IEA based on CLPTM1L (Hsa)
- Col14a1 (collagen type XIV alpha 1 chain): implicated via orthology, IEA based on COL14A1 (Hsa)
- Cxcr4 (C-X-C motif chemokine receptor 4): marker via orthology, IEA based on CXCR4 (Hsa)
- Cyp1a1 (cytochrome P450, family 1, subfamily a, polypeptide 1): implicated via orthology, IEA based on CYP1A1 (Hsa)
- Cyp1b1 (cytochrome P450, family 1, subfamily b, polypeptide 1): marker, IEP PMID:18618592
- Cyp24a1 (cytochrome P450, family 24, subfamily a, polypeptide 1): implicated via orthology, IEA based on CYP24A1 (Hsa)
- Dab2ip (DAB2 interacting protein): marker via orthology, IEA based on DAB2IP (Hsa)
- Dcc (DCC netrin 1 receptor): implicated via orthology, IEA based on DCC (Hsa)
- Dnmt3b (DNA methyltransferase 3 beta): marker via orthology, IEA based on DNMT3B (Hsa)
- Dpp4 (dipeptidylpeptidase 4): marker via orthology, IEA based on DPP4 (Hsa)
- Efnb2 (ephrin B2): marker via orthology, IEA based on EFNB2 (Hsa)
- Egfr (epidermal growth factor receptor): marker via orthology, IEA based on EGFR (Hsa)
- Ehmt1 (euchromatic histone lysine methyltransferase 1): marker via orthology, IEA based on EHMT1 (Hsa)
- Ehmt2 (euchromatic histone lysine methyltransferase 2): marker via orthology, IEA based on EHMT2 (Hsa)
- Epb41l3 (erythrocyte membrane protein band 4.1-like 3): implicated via orthology, IEA based on EPB41L3 (Hsa)
- Ephb4 (EPH receptor B4): marker via orthology, IEA based on EPHB4 (Hsa)
- Erbb4 (erb-b2 receptor tyrosine kinase 4): marker via orthology, IEA based on ERBB4 (Hsa) | implicated via orthology, IEA based on ERBB4 (Hsa)
- Ercc1 (ERCC excision repair 1, endonuclease non-catalytic subunit): marker via orthology, IEA based on ERCC1 (Hsa)
- Ezh2 (enhancer of zeste 2 polycomb repressive complex 2 subunit): marker via orthology, IEA based on EZH2 (Hsa)
- Fanca (FA complementation group A): implicated via orthology, IEA based on FANCA (Hsa)
- Fap (fibroblast activation protein, alpha): marker via orthology, IEA based on FAP (Hsa)
- Fat1 (FAT atypical cadherin 1): implicated via orthology, IEA based on FAT1 (Hsa)
- Fes (FES proto-oncogene, tyrosine kinase): implicated via orthology, IEA based on FES (Hsa)
- Fgfr4 (fibroblast growth factor receptor 4): implicated via orthology, IEA based on FGFR4 (Hsa)
- Foxa1 (forkhead box A1): implicated via orthology, IEA based on FOXA1 (Hsa)
- Fubp1 (far upstream element binding protein 1): marker via orthology, IEA based on FUBP1 (Hsa)
- Gpx3 (glutathione peroxidase 3): implicated via orthology, IEA based on GPX3 (Hsa)
- Grb7 (growth factor receptor bound protein 7): marker via orthology, IEA based on GRB7 (Hsa)
- Gstm1 (glutathione S-transferase mu 1): implicated via orthology, IEA based on GSTM1 (Hsa)
- Gstm2 (glutathione S-transferase mu 2): implicated via orthology, IEA based on GSTM1 (Hsa)
- Gstp1 (glutathione S-transferase pi 1): implicated via orthology, IEA based on GSTP1 (Hsa)
- Gstt1 (glutathione S-transferase theta 1): implicated via orthology, IEA based on GSTT1 (Hsa)
- Hoxb7 (homeo box B7): marker via orthology, IEA based on HOXB7 (Hsa)
- Htra1 (HtrA serine peptidase 1): marker via orthology, IEA based on HTRA1 (Hsa)
- Idh2 (isocitrate dehydrogenase (NADP(+)) 2): implicated via orthology, IEA based on IDH2 (Hsa)
- Jak2 (Janus kinase 2): marker via orthology, IEA based on JAK2 (Hsa)
- Junb (JunB proto-oncogene, AP-1 transcription factor subunit): marker via orthology, IEA based on JUNB (Hsa)
- Kat2b (lysine acetyltransferase 2B): marker via orthology, IEA based on KAT2B (Hsa)
- Kdm4c (lysine demethylase 4C): marker via orthology, IEA based on KDM4C (Hsa) | implicated via orthology, IEA based on KDM4C (Hsa)
- Kdm5b (lysine demethylase 5B): marker via orthology, IEA based on KDM5B (Hsa)
- Kdm6a (lysine demethylase 6A): implicated via orthology, IEA based on KDM6A (Hsa) | marker via orthology, IEA based on KDM6A (Hsa)
- Kmt2c (lysine methyltransferase 2C): implicated via orthology, IEA based on KMT2C (Hsa)
- Kmt2d (lysine methyltransferase 2D): implicated via orthology, IEA based on KMT2D (Hsa)
- Krt16 (keratin 16): marker, IEP PMID:8950218
- Krt7 (keratin 7): marker via orthology, IEA based on KRT7 (Hsa)
- Lzts1 (leucine zipper tumor suppressor 1): implicated via orthology, IEA based on LZTS1 (Hsa)
- Map3k1 (mitogen-activated protein kinase kinase kinase 1): implicated via orthology, IEA based on MAP3K1 (Hsa)
- Mbd4 (methyl-CpG binding domain 4 DNA glycosylase): implicated via orthology, IEA based on MBD4 (Hsa)
- Mgmt (O-6-methylguanine-DNA methyltransferase): implicated via orthology, IEA based on MGMT (Hsa)
- Mir10a (microRNA 10a): marker via orthology, IEA based on MIR10A (Hsa)
- Mir127 (microRNA 127): marker via orthology, IEA based on MIR127 (Hsa)
- Mir193a (microRNA 193a): marker via orthology, IEA based on MIR193A (Hsa)
- Mir31 (microRNA 31): implicated, IMP PMID:32123074 | marker via orthology, IEA based on MIR31 (Hsa)
- Mir494 (microRNA 494): marker via orthology, IEA based on MIR494 (Hsa)
- Mlh1 (mutL homolog 1): implicated via orthology, IEA based on MLH1 (Hsa)
- Mmp14 (matrix metallopeptidase 14): marker via orthology, IEA based on MMP14 (Hsa)
- Mmp2 (matrix metallopeptidase 2): marker via orthology, IEA based on MMP2 (Hsa)
- Mmp9 (matrix metallopeptidase 9): marker via orthology, IEA based on MMP9 (Hsa)
- Msh2 (mutS homolog 2): implicated via orthology, IEA based on MSH2 (Hsa)
- Pagr1 (Paxip1-associated glutamate-rich protein 1): marker via orthology, IEA based on PAGR1 (Hsa)
- Pbx3 (PBX homeobox 3): marker via orthology, IEA based on PBX3 (Hsa)
- Psmb9 (proteasome 20S subunit beta 9): marker via orthology, IEA based on PSMB9 (Hsa)
- Ptch1 (patched 1): marker via orthology, IEA based on PTCH1 (Hsa)
- Ptprt (protein tyrosine phosphatase, receptor type, T): implicated via orthology, IEA based on PTPRT (Hsa)
- Rictor (RPTOR independent companion of MTOR, complex 2): implicated via orthology, IEA based on RICTOR (Hsa) | marker via orthology, IEA based on RICTOR (Hsa)
- Rnf6 (ring finger protein 6): implicated via orthology, IEA based on RNF6 (Hsa)
- Runx1 (RUNX family transcription factor 1): implicated via orthology, IEA based on RUNX1 (Hsa)
- Runx2 (RUNX family transcription factor 2): marker via orthology, IEA based on RUNX2 (Hsa)
- Runx3 (RUNX family transcription factor 3): marker via orthology, IEA based on RUNX3 (Hsa)
- Setd5 (SET domain containing 5): marker via orthology, IEA based on SETD5 (Hsa)
- Slc16a10 (solute carrier family 16 member 10): marker via orthology, IEA based on SLC16A10 (Hsa)
- Slc1a5 (solute carrier family 1 member 5): marker via orthology, IEA based on SLC1A5 (Hsa)
- Slc7a5 (solute carrier family 7 member 5): marker via orthology, IEA based on SLC7A5 (Hsa)
- Socs1 (suppressor of cytokine signaling 1): marker via orthology, IEA based on SOCS1 (Hsa)
- Spen (spen family transcriptional repressor): implicated via orthology, IEA based on SPEN (Hsa)
- Sult1a1 (sulfotransferase family 1A member 1): implicated via orthology, IEA based on SULT1A1 (Hsa)
- Tap1 (transporter 1, ATP binding cassette subfamily B member): marker via orthology, IEA based on TAP1 (Hsa)
- Tap2 (transporter 2, ATP binding cassette subfamily B member): marker via orthology, IEA based on TAP2 (Hsa)
- Tert (telomerase reverse transcriptase): implicated via orthology, IEA based on TERT (Hsa)
- Tet2 (tet methylcytosine dioxygenase 2): marker via orthology, IEA based on TET2 (Hsa) | implicated via orthology, IEA based on TET2 (Hsa)
- Tet3 (tet methylcytosine dioxygenase 3): marker via orthology, IEA based on TET3 (Hsa)
- Tgfbr2 (transforming growth factor, beta receptor 2): implicated via orthology, IEA based on TGFBR2 (Hsa)
- Tnfaip3 (TNF alpha induced protein 3): marker via orthology, IEA based on TNFAIP3 (Hsa)
- Tp53 (tumor protein p53): implicated via orthology, IEA based on TP53 (Hsa)
- Wrap53 (WD repeat containing, antisense to TP53): marker via orthology, IEA based on WRAP53 (Hsa)
- Wwox (WW domain-containing oxidoreductase): implicated via orthology, IEA based on WWOX (Hsa)
- Xpo1 (exportin 1): marker via orthology, IEA based on XPO1 (Hsa)
- Xrcc1 (X-ray repair cross complementing 1): implicated via orthology, IEA based on XRCC1 (Hsa)
